# Pancreatic progenitor cells

Organism: Mus musculus
Source: PanglaoDB
Organ: Pancreas
Germ layer: Endoderm

Canonical markers (13):
Nkx2-2, Rgs16, Yap1, Rpl23a, Mfng, Epas1, Onecut1, Sox9, Ctnnb1, Pdx1, Arx, Neurog3, Ptf1a

Other markers (2):
- Cxcr4 (C-X-C motif chemokine receptor 4)
- Isl1 (ISL1 transcription factor, LIM/homeodomain)
